positive regulation of mononuclear cell migration
Mus musculus, Gene Ontology annotations

Any process that increases the rate, frequency or extent of mononuclear cell migration. Mononuclear cell migration is the movement of a mononuclear cell within or between different tissues and organs of the body.

Identifier: GO:0071677
Synonyms: up regulation of mononuclear cell migration; up-regulation of mononuclear cell migration; upregulation of mononuclear cell migration
Parent terms: is a positive regulation of leukocyte migration; is a regulation of mononuclear cell migration
Regulates: positively regulates mononuclear cell migration
Child terms with annotated genes: positive regulation of monocyte chemotaxis (23); positive regulation of macrophage migration (31); positive regulation of lymphocyte migration (47); positive regulation of monocyte extravasation (5); positive regulation of dendritic cell chemotaxis (10)
Aspect: biological process
Evidence codes: IEA electronic annotation; ISO sequence orthology

Genes annotated directly (5):
- Il4 (interleukin 4): involved in, ISO; IEA
- Csf1 (colony stimulating factor 1 (macrophage)): involved in, ISO
- Aif1 (allograft inflammatory factor 1): involved in, IEA; ISO
- Lgals3 (lectin, galactose binding, soluble 3): involved in, ISO
- Tgfb1 (transforming growth factor, beta 1): involved in, ISO; IEA

Further genes annotated to more specific terms (96):
- Abl1 (Abl proto-oncogene 1, non-receptor tyrosine kinase)
- Abl2 (ABL proto-oncogene 2, non-receptor tyrosine kinase)
- Adam10 (a disintegrin and metallopeptidase domain 10)
- Adam17 (a disintegrin and metallopeptidase domain 17)
- Adam8 (a disintegrin and metallopeptidase domain 8)
- Ager (advanced glycosylation end product-specific receptor)
- Akirin1 (akirin 1)
- Ano6 (anoctamin 6)
- App (amyloid beta precursor protein)
- Ascl2 (achaete-scute family bHLH transcription factor 2)
- C1qbp (complement component 1, q subcomponent binding protein)
- C3ar1 (complement component 3a receptor 1)
- C5ar1 (complement component 5a receptor 1)
- Calr (calreticulin)
- Ccl1 (C-C motif chemokine ligand 1)
- Ccl2 (C-C motif chemokine ligand 2)
- Ccl20 (C-C motif chemokine ligand 20)
- Ccl21a (C-C motif chemokine ligand 21 (serine))
- Ccl21b (C-C motif chemokine ligand 21B (leucine))
- Ccl27a (C-C motif chemokine ligand 27A)
- Ccl3 (C-C motif chemokine ligand 3)
- Ccl5 (C-C motif chemokine ligand 5)
- Ccl7 (C-C motif chemokine ligand 7)
- Ccr1 (C-C motif chemokine receptor 1)
- Ccr1l1 (C-C motif chemokine receptor 1 like 1)
- Ccr2 (C-C motif chemokine receptor 2)
- Ccr6 (C-C motif chemokine receptor 6)
- Ccr7 (C-C motif chemokine receptor 7)
- Cd47 (CD47 antigen (Rh-related antigen, integrin-associated signal transducer))
- Cd99l2 (CD99 antigen-like 2)
- Cmklr1 (chemerin chemokine-like receptor 1)
- Creb3 (cAMP responsive element binding protein 3)
- Csf1r (colony stimulating factor 1 receptor)
- Cx3cl1 (C-X3-C motif chemokine ligand 1)
- Cx3cr1 (C-X3-C motif chemokine receptor 1)
- Cxcl10 (C-X-C motif chemokine ligand 10)
- Cxcl12 (C-X-C motif chemokine ligand 12)
- Cxcl13 (C-X-C motif chemokine ligand 13)
- Cxcl14 (C-X-C motif chemokine ligand 14)
- Cxcl17 (C-X-C motif chemokine ligand 17)
- Defb25 (defensin beta 25)
- Dock8 (dedicator of cytokinesis 8)
- Fadd (Fas associated via death domain)
- Fpr2 (formyl peptide receptor 2)
- Gas6 (growth arrest specific 6)
- Hmgb1 (high mobility group box 1)
- Il12a (interleukin 12a)
- Il34 (interleukin 34)
- Itga4 (integrin alpha 4)
- Itgb3 (integrin beta 3)
- Jam2 (junction adhesion molecule 2)
- Jam3 (junction adhesion molecule 3)
- Lgals9 (lectin, galactose binding, soluble 9)
- Lgmn (legumain)
- Madcam1 (mucosal vascular addressin cell adhesion molecule 1)
- Mapk1 (mitogen-activated protein kinase 1)
- Mapk3 (mitogen-activated protein kinase 3)
- Mdk (midkine)
- Med23 (mediator complex subunit 23)
- Mmp14 (matrix metallopeptidase 14 (membrane-inserted))
- Mospd2 (motile sperm domain containing 2)
- Mstn (myostatin)
- Nedd9 (neural precursor cell expressed, developmentally down-regulated gene 9)
- Oxsr1 (oxidative-stress responsive 1)
- P2rx4 (purinergic receptor P2X, ligand-gated ion channel 4)
- P2ry12 (purinergic receptor P2Y, G-protein coupled 12)
- P4hb (prolyl 4-hydroxylase, beta polypeptide)
- Pdgfd (platelet-derived growth factor, D polypeptide)
- Pla2g7 (phospholipase A2, group VII (platelet-activating factor acetylhydrolase, plasma))
- Ptgdr2 (prostaglandin D2 receptor 2)
- Ptk2 (PTK2 protein tyrosine kinase 2)
- Ptk2b (PTK2 protein tyrosine kinase 2 beta)
- Ptprj (protein tyrosine phosphatase receptor type J)
- Pycard (PYD and CARD domain containing)
- Rarres2 (retinoic acid receptor responder (tazarotene induced) 2)
- Rhoa (ras homolog family member A)
- Rtn4 (reticulon 4)
- S100a14 (S100 calcium binding protein A14)
- Selenok (selenoprotein K)
- Serpine1 (serine (or cysteine) peptidase inhibitor, clade E, member 1)
- Slamf1 (signaling lymphocytic activation molecule family member 1)
- Spi1 (Spi-1 proto-oncogene)
- Spn (sialophorin)
- Stk39 (serine/threonine kinase 39)
- Thbs1 (thrombospondin 1)
- Tmem102 (transmembrane protein 102)
- Tnfrsf14 (tumor necrosis factor receptor superfamily, member 14 (herpesvirus entry mediator))
- Tnfsf14 (tumor necrosis factor (ligand) superfamily, member 14)
- Tnfsf18 (tumor necrosis factor (ligand) superfamily, member 18)
- Tnfsf4 (tumor necrosis factor (ligand) superfamily, member 4)
- Trem1 (triggering receptor expressed on myeloid cells 1)
- Trem2 (triggering receptor expressed on myeloid cells 2)
- Trpv4 (transient receptor potential cation channel, subfamily V, member 4)
- Wnk1 (WNK lysine deficient protein kinase 1)
- Wnt5a (WNT family member 5A)
- Xcl1 (chemokine (C motif) ligand 1)
